response to tacrolimus
Mus musculus, Gene Ontology annotations

Any process that results in a change in state or activity of a cell or an organism (in terms of movement, secretion, enzyme production, gene expression, etc.) as a result of a tacrolimus stimulus.

Identifier: GO:1901327
Synonyms: response to FK506; response to tacrolimus hydrate
Parent terms: is a response to nitrogen compound; is a response to oxygen-containing compound
Aspect: biological process
Evidence codes: IMP mutant phenotype; ISO sequence orthology

Genes annotated directly (2):
- Cxcr4 (C-X-C motif chemokine receptor 4): involved in, ISO
- Ifitm5 (interferon induced transmembrane protein 5): acts upstream of or within, IMP PMID:33273604
